Organism: Homo sapiens
Source: Enrichr library GO Biological Process 2026
Set type: genes annotated to a Gene Ontology biological process
Resource: http://www.geneontology.org/

Genes (9):
- EDNRB (endothelin receptor type B)
- FN1 (fibronectin 1)
- GDNF (glial cell derived neurotrophic factor)
- GFAP (glial fibrillary acidic protein)
- KIF26A (kinesin family member 26A)
- PHACTR4 (phosphatase and actin regulator 4)
- PHOX2B (paired like homeobox 2B)
- SOX10 (SRY-box transcription factor 10)
- SOX8 (SRY-box transcription factor 8)

Gene set: Enteric Nervous System Development (GO:0048484)
